Organism: Drosophila melanogaster
Source: Alliance of Genome Resources curated wild-type expression

Genes expressed here (1):
- exex (extra-extra): (third instar larval stage, in situ reporter) PMID:27168166

Structure: VO4-6 motor neuron
Larval motor neuron that develops from the neuroblast NB7-1 lineage, born after DA2 (U3) and before DA3 (U4) (Seroka et al., 2020). It is the Notch ON progeny of its ganglion mother cell (Seroka et al., 2020). It innervates the internal ventral oblique muscles 4, 5 and 6, which are found in larval abdominal segments A1 to A7 (for VO6, only A2 to A7). Its dendritic arborization occupies the medial domain of the ventral nerve cord neuropil. It exits the ventral nerve cord via the anterior root of the intersegmental nerve, fasciculating with the ISNd nerve branch and innervates the VO4, VO5 and VO6 muscles via type Ib boutons.
Identifier: FBbt:00110289
Synonyms: larval MN16/17-Ib; MN-VO4-6 neuron; MN15/16/17-Ib
Parent terms: is a lineage NB7-1 primary motor neuron; is a abdominal neuron; is a abdominal segment motor neuron; is a type Ib motor neuron; is a NB7-1 Notch ON hemilineage primary neuron; is a larval internal muscle motor neuron; is a larval ventral A1-7-innervating ISN motor neuron
